ZNF133 (zinc finger protein 133)
Homo sapiens, ChEA3 tissue library, ovary

Content: genes co-expressed with the factor in samples of this tissue

Co-expressed genes (300):
SLX4IP, YBX1P1, ING3, MED28, NDUFA5, PSMB8, ZNF165, AC110299.5, AC009022.1, MTND5P1, ERV3-1, SOX4, RP11-218F4.2, RBM23, SPMIP5, COX7A2L, CRYZL1, OR2G3, RBM48, ZCWPW2, VAMP8, CCIN, ZNF415, RPL3P2, IQCK,
IP6K2, FAM133DP, C2orf68, CLUHP3, YPEL5, HMGN2P46, AC066615.1, OR10J8P, UBXN10, COMMD10, PER2, TRAF3IP2, GALT, ANKRD13C-DT, MAGEH1, NME5, RP11-544M22.13, BCL6, PRSS1, AF186192.5, ENKUR, RAB33B, TMEM265, OBP2A, RCAN3,
DUSP10, BROX, EIF4EBP3, EYA3, FUT1, RP11-353H3.1, B3GNT7, CTB-102L5.4, MDM4, RASGRP3, EFNA1, ZNF649, IRF6, RSPH9, RP1-181J22.1, PAN3, LAMTOR3, PEX13, TMPRSS3, ZRANB3, PSENEN, NME7, ZNF880, RP11-362F19.2, TAS2R39,
RAP2B, ELF3, RP11-49K24.6, BLOC1S1, CCDC167, RP11-632K21.3, SLC6A14, SNX22, RPL32P3, DYNLT1, ZNF350, AC008810.1, AL135745.1, FLAD1, SULT1E1, MAP3K8, TRPV6, RP11-886H22.1, POLR2J3, FAM76A, RP11-819M15.1, TOR1AIP2, CREB3L4, RP11-1021N1.1, RAB3D,
DGLUCY, AC000367.1, CNOT9, DDIT3, ETFBKMT, FMC1, MTFR1L, SRSF12, CTD-3092A11.3, SNRPEP2, LENG9, S100A11P1, ZNF180, OSTCP2, IRF9, DEDD, RP11-288E14.2, GAPDHP27, GEMIN6, SEM1, SLC25A5P1, F11R, FAM161A, SLPI, GPR22,
BTN3A2, EDAR, ACTG1P1, RP11-514P8.6, RPL36AP48, LDHAP4, TGIF2, ZNF416, AC006026.1, SGPL1, KLHL31, STMP1, CLMN, EIF4E, ZNF827, CBY1, NTPCR, TMEM9, OSCP1, RFXANK, TRIM73, CKAP2L, ZNF626, RPL21P33, MRPL14,
TRIM38, SLC7A15P, CCL20, CYSTM1, B2M, ZNF337, RP11-465B22.3, TCIM, TBC1D22B, HSD3BP4, RBMS2P1, RP11-697N18.2, ZNF221, ANKRD37, TMEM35B, PARD6B, KIAA0040, RP11-378G13.2, MEA1, ATP6V1G1, CFAP96, PSMB9, PDYN, TXN2, PCDHB7,
MTPAP, ZFP42, RPL34, OFD1, LIN52, CTSV, ZNF789, TMED4, THTPA, ZNF471, PIGF, AIG1, TSPAN6, AADACL4, HEMK2, S100PBP, PTBP2, DNAAF1, FGD5P1, CHD5, SMIM22, ZNF334, PMS2P1, DAPP1, CTB-23I7.3,
GUSBP8, RIPPLY3, CFAP68, C6orf62, RP11-472B18.1, PSME2, RP11-468E2.4, TM2D3, RP11-111F16.2, RP1-217P22.2, TMEM139, SELENOK, PSME2P2, MRPS18A, SAT1, FOXP1, CTC-559E9.6, CXADR, RP11-481E4.1, DNAJC16, S1PR2, RP4-765C7.2, PYGM, NPFFR1, DCP1A,
AC016142.1, AC104981.1, AL133335.1, GAPDHP66, HMGN2P4, RBMX2P5, DSP, TLCD2, CSTPP1, GOLGA7B, SCNM1, IFI27, NR6A1, RP11-16E23.4, TMEM219, POU2F3, STOML1, FTHL17, SDCBP, HILPDA, RND1, GEMIN8, RPL7P61, DHRS3, VRK3,
RPL29P25, OSTC, SMIM26, OST4, TNFRSF9, GLUL, KLK13, MAD2L1BP, RP11-379B18.1, NDUFAF5, MT1HL1, RPS3AP14, AICDA, RPL3P3, LRTM1, RHEX, OLFM5P, UBA3, OSER1, RNF183, IDNK, TMBIM4, RPL7P25, PHKG2, MTND2P5,
TNRC6B, MKRN9P, IMMP2L, RP11-575G13.2, SULT1A4, OSBPL9P4, U2AF1L4, BARD1, BORCS7, STAT2, EMC4, RP11-510I6.2, CTD-2554C21.2, USP9Y, C10orf95, DERL2, DNALI1, OR51R1P, MKRN4P, OR52B5P, RP11-164H5.1, CTD-2290C23.1, GMFG, UTS2, SMPDL3B
